Organism: Homo sapiens
Source: miEAA, miRWalk Organs mature

microRNAs (2):
- hsa-miR-424-5p
- hsa-miR-10a-5p

microRNA set: Endothelium
